# Stem cell, Articular Cartilage

Organism: Homo sapiens
Source: CellMarker 2.0
Tissue: Articular Cartilage
Condition: normal

Marker genes (5):
- CD44 (CD44 molecule (IN blood group)): experiment (PMID 30026257)
- ENG (endoglin): experiment (PMID 30026257)
- ITGB1 (integrin subunit beta 1): reported as CD29; experiment (PMID 30026257)
- NT5E (5'-nucleotidase ecto): reported as CD73; experiment (PMID 30026257)
- THY1 (Thy-1 cell surface antigen): reported as CD90; experiment (PMID 30026257)

Cell Ontology: CL:0000034
Papers: Single-cell RNA-seq analysis reveals the progression of human osteoarthritis. Annals of the rheumatic diseases 2019 (PMID 30026257)
